Organism: Rattus norvegicus
Source: Alliance of Genome Resources disease annotations
Evidence codes: IEA electronic annotation

Associated genes (1):
- Ankh (ANKH inorganic pyrophosphate transport regulator): implicated via orthology, IEA based on ANKH (Hsa)

Disease: autosomal dominant craniometaphyseal dysplasia
A craniometaphyseal dysplasia that has material basis in heterozygous mutation in the ANKH gene on chromosome 5p15.
Identifier: DOID:0080801
Synonyms: CMDD; CMDJ; CRANIOMETADIAPHYSEAL DYSPLASIA WORMIAN BONE TYPE; craniometaphyseal dysplasia, dominant type; craniometaphyseal dysplasia, Jackson type
Parent terms: is a autosomal dominant disease; is a craniometaphyseal dysplasia
